Organism: Xenopus tropicalis
Source: Gene Ontology annotations
Aspect: biological process
Evidence codes: IBA biological aspect of ancestor

Genes annotated directly (1):
- slc6a2 (solute carrier family 6 member 2): involved in, IBA

GO term: dopamine uptake involved in synaptic transmission
The directed movement of dopamine into a presynaptic neuron or glial cell. In this context, dopamine is a catecholamine neurotransmitter and a metabolic precursor of noradrenaline and adrenaline.
Identifier: GO:0051583
Synonyms: dopamine import involved in synaptic transmission; dopamine reuptake involved in synaptic transmission
Parent terms: is a dopamine uptake; is a neurotransmitter reuptake; part of synaptic transmission, dopaminergic
